Organism: Homo sapiens
Source: DGIdb

Targets (9):
- AIFM2 (AIF family member 2, ferroptosis suppressor): PharmGKB
- CTSG (cathepsin G): NCI
- CYP4F2 (cytochrome P450 family 4 subfamily F member 2): PharmGKB
- FAS (Fas cell surface death receptor): NCI
- G6PD (glucose-6-phosphate dehydrogenase): PharmGKB
- GGCX (gamma-glutamyl carboxylase): TEND, TTD, TdgClinicalTrial
- IL6 (interleukin 6): NCI
- PTH (parathyroid hormone): NCI
- VDR (vitamin D receptor): NCI

Compound: VITAMIN K
